efhc1
Homo sapiens, Harmonizome dataset GeneRIF Biological Term Annotations

EF-hand domain (C-terminal) containing 1. This gene encodes an EF-hand-containing calcium binding protein. The encoded protein likely plays a role in calcium homeostasis. Mutations in this gene have been associated with susceptibility to juvenile myoclonic epilepsy and juvenile absence epilepsy. Alternatively spliced transcript variants have been described. [provided by RefSeq, Feb 2010] (NCBI Entrez Gene Database, 114327)

Set type: biological term
Association: gene-biological term associations from literature-supported statements describing functions of genes
Measurement: association by literature curation

Genes (2):
EFHC1, TRPM2
